Organism: Homo sapiens
Source: miEAA, miRPathDB GO Cellular component mature

microRNAs (6):
- hsa-miR-130b-3p
- hsa-miR-148a-3p
- hsa-miR-152-3p
- hsa-miR-1537-3p
- hsa-miR-19a-3p
- hsa-miR-19b-3p

microRNA set: early endosome membrane
